Organism: Danio rerio
Source: Gene Ontology annotations
Aspect: molecular function
Evidence codes: IBA biological aspect of ancestor; IDA direct assay; IEA electronic annotation

Genes annotated directly (6):
- kcnj10a: enables, IDA PMID:23471908; IEA
- kcnj10b: enables, IDA PMID:23471908; IEA
- kcnj12a: enables, IDA PMID:25991088; IEA
- kcnj12b: enables, IDA PMID:25991088; IEA
- kcnj14: enables, IDA PMID:25991088; IEA
- kcnj1a.1: enables, IDA PMID:21262879; IEA

Genes annotated directly: contributes to, IBA | enables, IEA (11):
- kcnj1a.4
- kcnj3b
- kcnj19b
- kcnj5
- kcnj1a.6
- kcnj1a.3
- kcnj15
- kcnj16a
- kcnj9
- kcnj19a
- kcnj1a.2

Genes annotated directly: enables, IEA (5):
kcnj20 kcnj2b kcnj3a kcnj4 kcnj6

Further genes annotated to more specific terms (1):
abcc9

GO term: inward rectifier potassium channel activity
Enables the transmembrane transfer of a potassium ion by an inwardly-rectifying voltage-gated channel. An inwardly rectifying current-voltage relation is one where at any given driving force the inward flow of K+ ions exceeds the outward flow for the opposite driving force. The inward-rectification is due to a voltage-dependent block of the channel pore by a specific ligand or ligands, and as a result the macroscopic conductance depends on the difference between membrane voltage and the K+ equilibrium potential rather than on membrane voltage itself.
Identifier: GO:0005242
Synonyms: Kir channel activity
Parent terms: is a voltage-gated potassium channel activity; is a ligand-gated monoatomic cation channel activity
Child terms with annotated genes: ATP-activated inward rectifier potassium channel activity (1); G-protein activated inward rectifier potassium channel activity (7)
